# T cell deficiency

Organism: Homo sapiens
Source: DISEASES (Jensen lab), knowledge channel; confidence from 1 to 5

A primary immunodeficiency disease that is characterized by decreased numbers of circulating or functioning T cells.

Genes annotated directly (1):
- ZAP70 (zeta chain of T cell receptor associated protein kinase 70): confidence 5, MedlinePlus

Identifier: DOID:11200
Synonyms: T-cell Immunodeficiency; T-lymphocyte deficiency; T-lymphocyte immunodeficiency
Parent terms: is a primary immunodeficiency disease
Child terms with annotated genes: immunodeficiency 48 (1)
